plasma membrane (part 1 of 10)
Homo sapiens, Gene Ontology annotations

The membrane surrounding a cell that separates the cell from its external environment. It consists of a phospholipid bilayer and associated proteins.

Identifier: GO:0005886
Synonyms: cell membrane; cellular membrane; cytoplasmic membrane; plasmalemma
Parent terms: is a membrane; part of cell periphery
Child terms with annotated genes: cornified envelope (60); immunological synapse (53); phagocytic cup (31); external side of plasma membrane (386); cytoplasmic side of plasma membrane (178); lateral plasma membrane (72); extrinsic component of plasma membrane (104); leading edge membrane (189); cell trailing edge membrane (2); growth cone membrane (8); sarcolemma (140); cell body membrane (31); tetraspanin-enriched microdomain (10); sperm plasma membrane (13); plasma membrane region (1373); plasma membrane protein complex (666); apical plasma membrane urothelial plaque (4)
Aspect: cellular component
Further genes annotated only to more specific terms: 430
Evidence codes: EXP inferred from experiment; HDA high-throughput direct assay; IBA biological aspect of ancestor; IC inferred by curator; IDA direct assay; IEA electronic annotation; IGI genetic interaction; IMP mutant phenotype; IPI physical interaction; ISM sequence model; ISS sequence or structural similarity; NAS non-traceable author statement; RCA reviewed computational analysis; TAS traceable author statement

Genes annotated directly (3002):
- S100A10: located in, IDA PMID:3126079; NAS PMID:3126079; IEA
- PTPN6: is active in, IDA (part of endothelial cell) PMID:23896411; IDA PMID:23896411
- PTPN4: located in, EXP PMID:8910369; IEA
- IGHV1-38-4: located in, NAS PMID:20176268; NAS PMID:22158414; IEA
- FGFR2: is active in, IBA | located in, IDA PMID:15629145; IDA PMID:16844695; TAS; IEA
- ABCA8: located in, IDA PMID:28882873; EXP PMID:29300488; IDA PMID:29300488; TAS; 1 more
- CD1D: located in, TAS PMID:11315191; EXP PMID:11927549; EXP PMID:17475845; EXP PMID:9973405; 2 more
- SLC29A3: is active in, IBA | located in, EXP PMID:19164483; IEA
- TRAV24: located in, NAS PMID:20452950; IEA
- IGKV1-39: located in, NAS PMID:20176268; NAS PMID:22158414; TAS; IEA
- KCNA3: located in, EXP PMID:36852591; IDA PMID:8774427; TAS; IEA
- SCN1B (sodium voltage-gated channel beta subunit 1): is active in, IDA PMID:35277491 | located in, EXP PMID:17928445; IDA PMID:19710327; EXP PMID:21994374; EXP PMID:29992740; 3 more
- IGHV3-48: located in, NAS PMID:20176268; NAS PMID:22158414; TAS; IEA
- ADGRG3: is active in, IBA | located in, IMP PMID:22575658; TAS; IEA
- PTPRK (protein tyrosine phosphatase receptor type K): located in, IDA; NAS PMID:9047348; IEA
- APPL1: located in, IDA; IDA PMID:18034774
- CD1C: located in, EXP PMID:10890914; EXP PMID:10899914; TAS PMID:1702817; TAS PMID:2447586; 3 more
- PIK3C2B: is active in, IBA | located in, IDA PMID:9830063; IEA
- TCHP (trichoplein keratin filament binding): located in, IDA PMID:18931701; IEA
- CCNY: is active in, IBA | located in, IDA PMID:19524571; IDA PMID:20059949; IEA
- C1QTNF1: located in, IDA PMID:12409230
- NMUR1 (neuromedin U receptor 1): is active in, IC PMID:15331768; IBA | located in, TAS PMID:9782091; TAS; IEA
- IGKV1D-13: located in, NAS PMID:20176268; NAS PMID:22158414; IEA
- PTPRN: located in, EXP PMID:10457160; ISS; IEA
- APCDD1: is active in, IBA | located in, IDA PMID:20393562; IEA
- TGFBR1: is active in, IBA | located in, IDA; IDA PMID:17878231; NAS PMID:18243111; NAS PMID:20207738; 5 more
- TRBV6-2: is active in, IBA | located in, NAS PMID:20452950; IEA
- MME: is active in, IBA | located in, IDA; IDA PMID:20876573; IDA (part of proximal tubule) PMID:22272689; NAS PMID:2521388; 2 more
- TNFSF10: located in, EXP PMID:14609566; TAS PMID:8663110; IEA
- TRPM6: is active in, IBA | located in, IDA PMID:23942199; TAS; IEA
- IL17RC: is active in, IC PMID:20554964; IBA | located in, EXP PMID:17911633; NAS PMID:36260993; TAS; IEA
- MARK2: located in, IDA; IDA PMID:23902687; IEA
- TRDC: located in, NAS PMID:30976362; IEA
- KDR: is active in, IBA | located in, IDA PMID:10102632; TAS PMID:1656371; IDA (part of endothelial cell) PMID:23262137; IDA PMID:25825981; 3 more
- MGST2: located in, IDA PMID:9092565
- GPR12: is active in, IBA | located in, TAS PMID:8530049; IEA
- TIGIT: is active in, IDA PMID:23154388 | located in, EXP PMID:19011627; IEA
- CXCR2 (C-X-C motif chemokine receptor 2): is active in, IC PMID:10588510 | located in, IDA; TAS PMID:10438939; TAS PMID:8194768; TAS; 1 more
- HTR3D: is active in, IDA PMID:17392525; IBA | located in, TAS; IEA
- CD274: located in, IDA; EXP PMID:15780196; IDA PMID:28813410; IDA PMID:28813417; 3 more
- MINAR1: is active in, IBA | located in, IDA PMID:29329397; IDA PMID:30080879; IEA
- ATP5F1A (ATP synthase F1 subunit alpha): located in, IDA PMID:10077593; IEA
- NLGN2: located in, IDA PMID:37865312; TAS; IEA
- GRK5: located in, IDA; IDA PMID:14976207; IDA PMID:17986524; TAS; 1 more
- CD44: is active in, IBA | located in, IDA; NAS PMID:1991450; IDA PMID:20962267; EXP PMID:22726066; 4 more
- IGLV3-9: located in, NAS PMID:20176268; NAS PMID:22158414; IEA
- SLC9B2: located in, IDA PMID:18000046; IDA PMID:18508966; IDA PMID:36177733; IEA
- TSPAN13: located in, TAS PMID:10719184; IEA
- GRIN2A: is active in, IBA | located in, IDA PMID:23933820; IDA PMID:26875626; IDA PMID:26919761; IDA PMID:27839871; 8 more
- CPE: located in, TAS PMID:9019408
- FCAR: is active in, IBA | located in, IDA; TAS PMID:2258698; IDA PMID:25339672; TAS; 1 more
- TARM1: is active in, IBA | located in, IDA PMID:26311901; TAS; IEA
- GPR17: is active in, IBA | located in, TAS PMID:8558062; TAS; IEA
- EPHA4: is active in, IBA | located in, NAS PMID:24217950; TAS; IEA; ISS
- DSC3: located in, IDA; EXP PMID:19717567; EXP PMID:7665906; TAS PMID:7929347; 2 more
- TLR6: is active in, IDA PMID:16880211; IDA PMID:20406817; IBA | located in, TAS PMID:10231569; EXP PMID:20037584; NAS PMID:33576548; TAS; 1 more
- MRAS: is active in, IBA | located in, TAS PMID:9395237; TAS; IEA
- IGHV3-7: located in, NAS PMID:20176268; NAS PMID:22158414; TAS; IEA
- LILRA5: is active in, IBA | located in, EXP PMID:12393390; IEA
- CYSLTR1: is active in, IBA | located in, TAS PMID:10391245; TAS; IEA
- TMEM266 (transmembrane protein 266): is active in, IBA | located in, IDA; IDA PMID:25165868; IDA PMID:30810529; IEA
- HTR1E: is active in, IBA | located in, EXP PMID:14744596; EXP PMID:1513320; EXP PMID:1608964; TAS PMID:1733778; 3 more
- SLC40A1: located in, IDA; IC PMID:12091367; EXP PMID:15692071; IDA (part of pancreatic duct) PMID:20019163; 6 more
- GNB2: located in, IDA; IDA PMID:28219978; IEA
- TRAC: is active in, IDA PMID:11390434 | located in, NAS PMID:20452950; IDA PMID:31461748; TAS; IEA
- PMP22: is active in, IBA | located in, IDA PMID:12107182; TAS; IEA
- CD74: located in, IDA PMID:19665027; IDA (part of stem cell) PMID:22952837; IDA (part of chondrocyte) PMID:24569872; TAS; 1 more
- IGLV3-19: located in, NAS PMID:20176268; NAS PMID:22158414; TAS; IEA
- PRSS55: is active in, IBA | located in, EXP PMID:18844450; IDA PMID:18844450; ISS; IEA
- ROBO1: located in, IDA; EXP PMID:24560577; TAS; IEA
- CLEC4A: located in, TAS PMID:10438934; EXP PMID:18258799; TAS; IEA
- RPSA: located in, IDA; IDA PMID:16263087; IEA
- CHMP4A: colocalizes with, IDA PMID:24878737 | located in, IDA PMID:24878737
- SLC28A3: is active in, IBA | located in, EXP PMID:21998139; TAS; IEA
- TSPAN4: is active in, IBA | located in, EXP PMID:25342562; EXP PMID:34439793; IDA (part of tonsil epithelium; part of tonsil squamous cell) PMID:9360996; IEA
- GNAI2 (G protein subunit alpha i2): located in, IDA; EXP PMID:17635935; TAS; IEA
- LTB4R (leukotriene B4 receptor): is active in, IBA | located in, TAS PMID:9177352; TAS; IEA
- ARRB1: is active in, IBA | located in, TAS PMID:9924018; IEA
- CASS4: colocalizes with, IBA
- PLA2R1: is active in, IBA | located in, IDA (part of neutrophil) PMID:12225974; NAS PMID:7721806; IEA
- MCOLN2: located in, EXP PMID:17662026; TAS; IEA
- KCNA5: located in, IDA PMID:12130714; HDA PMID:16780588; IMP PMID:20018952; IDA PMID:7615797; 3 more
- GABRB2: is active in, IBA | located in, EXP PMID:19763268; IDA PMID:27789573; TAS PMID:8264558; TAS; 2 more
- GPSM1: located in, IDA PMID:18566450; IEA
- PRKG1: located in, IDA PMID:16990611; IDA PMID:21402151; IEA
- TRAV29DV5 (T cell receptor alpha variable 29/delta variable 5): located in, NAS PMID:20452950; NAS PMID:2426193; TAS; IEA
- SLA2: located in, TAS PMID:11891219; IEA
- TBC1D10A: located in, IDA; IDA PMID:17562788; IEA
- CYTH1: is active in, IBA | located in, IDA PMID:12606567; IDA PMID:17398095; IEA
- TRBV10-1 (T cell receptor beta variable 10-1): is active in, IBA | located in, NAS PMID:20452950; IEA
- SLC16A8: is active in, IBA | located in, TAS PMID:10493836; TAS; IEA
- GABRA5: is active in, IBA | located in, IDA; TAS PMID:1321750; EXP PMID:31056671; TAS; 1 more
- PLPP5: located in, TAS PMID:21219541; IEA
- DNM1: is active in, IBA | located in, EXP PMID:15703209; TAS; IEA
- C5AR1: is active in, IDA PMID:12464600; IBA | located in, TAS PMID:2007135; EXP PMID:29300009; TAS; IEA
- CDC42EP2: is active in, IBA | located in, IDA PMID:10430899
- IGLV4-60: located in, NAS PMID:20176268; NAS PMID:22158414; IEA
- ADGRG2: is active in, IDA PMID:33303626; IDA PMID:34234254; IBA | located in, IDA; TAS PMID:9150425
- VASP: is active in, IBA; IEA | located in, IDA; IEA
- TCAF2: is active in, IBA | located in, IDA; IDA PMID:25559186; IEA
- AQP2: is active in, IBA | located in, EXP PMID:15509592; IDA PMID:24733887; EXP PMID:7524315; IMP PMID:8140421; 3 more
- PVR: is active in, IDA PMID:16304049; IBA | located in, IDA; TAS; IEA
- SSH1: located in, IDA PMID:14645219
- GYPA: is active in, IBA | located in, IDA; TAS PMID:8245024; TAS; IEA
- OR1A1 (olfactory receptor family 1 subfamily A member 1): is active in, IDA PMID:17601748; IDA PMID:27642093; IBA | located in, TAS; IEA
- SPACA4: located in, EXP PMID:12788941; TAS; IEA
- FLRT2 (fibronectin leucine rich transmembrane protein 2): located in, NAS PMID:10644439; TAS; ISS; IEA
- CHMP4C: located in, IDA PMID:24878737
- PRKCG (protein kinase C gamma): located in, EXP PMID:29053796; ISS; IEA
- IL6R: is active in, IDA PMID:12829785 | located in, NAS PMID:36930708; TAS; ISS; IEA
- JAK1: is active in, IC PMID:10702271; TAS PMID:34813358 | located in, NAS PMID:1495999
- DGKQ: located in, IDA PMID:10066731; IDA PMID:15632189; IDA PMID:22732145; TAS; 1 more
- KIR3DL1: is active in, IBA | located in, NAS PMID:7716543; NAS PMID:8662091; TAS; IEA
- IGHD: located in, NAS PMID:20176268; TAS; IEA
- PRTN3: colocalizes with, IDA PMID:17244676; IDA PMID:18462208; IDA PMID:21193407; IDA PMID:22266279; 1 more | located in, IDA (part of neutrophil) PMID:17712045; TAS; IEA
- ANO7: is active in, IBA | located in, IDA PMID:14981236; EXP PMID:17308099; EXP PMID:20056604; IDA PMID:22946059; 2 more
- IGHV5-51: located in, NAS PMID:20176268; NAS PMID:22158414; IEA
- TRDN: is active in, IBA | located in, IDA; EXP PMID:22422768; IEA
- EPB41L3: is active in, IBA | located in, IDA; NAS PMID:9892180; IEA
- TMEM233: is active in, IBA | located in, IDA PMID:37117223; IEA
- CLEC4D: is active in, IDA PMID:23911656 | located in, TAS; IEA
- ITM2C: is active in, IBA | located in, IDA PMID:19114711; IEA
- CSF1R: is active in, IBA | located in, IDA; TAS PMID:2421165; TAS; IEA
- SLC22A2: is active in, IBA | located in, IDA (part of endothelial cell of umbilical vein) PMID:23137377; TAS PMID:9260930; TAS
- FCGR2A: located in, IDA; EXP PMID:19011614; NAS PMID:2139735; TAS; 1 more
- DAB2IP: located in, IDA PMID:15310755; IDA PMID:19948740; IDA PMID:29156729; IEA
- TRBV4-2: is active in, IBA | located in, NAS PMID:20452950; IEA
- AQP9: is active in, IDA PMID:9514918; IBA | located in, EXP PMID:10564231; TAS; IEA
- OR2AT4: is active in, IBA | located in, IDA PMID:24999593; TAS; IEA
- IGHG2: located in, NAS PMID:20176268; NAS PMID:22158414; IEA
- SLC7A7: is active in, IBA | located in, TAS PMID:9829974; TAS
- SCUBE1 (signal peptide, CUB domain and EGF like domain containing 1): is active in, IBA | located in, IDA PMID:12270931; EXP PMID:16753137; TAS; IEA
- ADCY8 (adenylate cyclase 8): is active in, IBA | located in, TAS PMID:8076676; TAS; IEA; ISS
- ANKRD13D: is active in, IBA | located in, IDA PMID:22298428; IEA
- SLC7A4: is active in, IBA | located in, IDA PMID:41904136
- IL25: located in, NAS PMID:28254169
- GPR34: is active in, IBA | located in, TAS PMID:10036181; EXP PMID:27086875; IEA
- MARK1: located in, IDA PMID:21145462; IEA
- AOC2: is active in, IDA PMID:19588076; IBA | located in, EXP PMID:19588076; TAS; IEA
- SKAP1: is active in, IBA | located in, IDA PMID:11909961; EXP PMID:9671755; IEA
- SLC39A4: is active in, IBA | located in, IDA PMID:14612438; EXP PMID:17202136; IDA PMID:30874431; IDA PMID:31164399; 4 more
- PLPP1: is active in, IBA | located in, IDA; EXP PMID:10962286; IDA PMID:9705349; TAS; 1 more
- CD72: is active in, IBA | located in, IDA PMID:1711157; TAS; IEA
- CLDN1: is active in, IBA | located in, IDA (part of astrocyte) PMID:11090614; IMP PMID:23407391; EXP PMID:23704991; TAS; 1 more
- CLEC12B: located in, EXP PMID:17562706; IEA
- SLC24A3: is active in, IBA | located in, IDA PMID:26631410; TAS; IEA; RCA PMID:26631410
- SELENOS: located in, TAS PMID:12663463
- CLEC4G: located in, IDA PMID:14711836; TAS; IEA
- CRTAM: is active in, IBA | located in, IDA PMID:15811952; TAS; ISS; IEA
- TRAV38-2DV8: located in, NAS PMID:20452950; IEA
- AQP8: is active in, IBA | located in, EXP PMID:18948439; TAS PMID:9806845; TAS; ISS; 1 more
- MCHR1: is active in, IMP PMID:11723224; IDA PMID:35274137; IBA | located in, TAS PMID:10421367; IDA PMID:38710677; IDA PMID:39616153; TAS; 1 more
- RNF34 (ring finger protein 34): is active in, IBA | located in, IDA PMID:15069192; IEA
- SLC44A4: is active in, IBA | located in, IDA PMID:24379411; TAS
- IGHV3-30-3: located in, NAS PMID:20176268; NAS PMID:22158414; IEA
- PKHD1: located in, EXP PMID:15458427; IEA
- SLC7A8: is active in, IBA | located in, IDA PMID:10391915; IGI with SLC3A2 PMID:10391915; TAS PMID:10391915; IDA PMID:19075510; 4 more
- SRGAP2: located in, IDA PMID:21148482; IEA
- KCNH1: is active in, IBA | located in, EXP PMID:10880439; EXP PMID:11943152; IMP PMID:22732247; EXP PMID:22841712; 7 more
- BTN1A1 (butyrophilin subfamily 1 member A1): located in, TAS PMID:8611614; TAS
- DLG1 (discs large MAGUK scaffold protein 1): located in, IDA; EXP PMID:10859302; EXP PMID:11723125; IDA PMID:21849460; 3 more
- TMPRSS11D: is active in, IBA | located in, TAS PMID:9565616; IEA
- IGLV2-8: located in, NAS PMID:20176268; NAS PMID:22158414; TAS; IEA
- MLKL: located in, IDA; IDA PMID:24316671; IDA PMID:29883610; IEA
- CX3CL1: located in, IDA; TAS (part of hippocampal neuron) PMID:24352739; EXP PMID:9024663; IEA
- IGHG1: located in, NAS PMID:20176268; NAS PMID:22158414; IEA
- SLC41A2: is active in, IBA | located in, IDA PMID:16984228; TAS; IEA
- IGKV1-27: located in, NAS PMID:20176268; NAS PMID:22158414; IEA
- GNG4: located in, TAS PMID:7665596; TAS; IEA
- CD40 (CD40 molecule): located in, IDA; TAS PMID:10748139; TAS; ISS; 1 more
- MFSD6 (major facilitator superfamily domain containing 6): is active in, IBA | located in, EXP PMID:39798568; IEA
- IL13RA2: is active in, IDA PMID:18694590 | located in, IEA
- ADCY9: is active in, IBA | located in, IDA; IDA PMID:10987815; TAS PMID:9628827; TAS; 1 more
- SGIP1: located in, IDA PMID:20946875
- LRP1: is active in, IBA | located in, IDA; TAS PMID:14645246; NAS PMID:26005850; TAS; 2 more
- ATP2C2: is active in, IBA | located in, EXP PMID:20887894; IEA
- HJV: is active in, IBA | located in, IDA PMID:16075058; IDA PMID:17938254; IEA
- SLC25A3: located in, TAS PMID:8144629
- NRROS: located in, EXP PMID:23545260; EXP PMID:29909984; IEA
- GNAZ: is active in, IEA | located in, TAS PMID:3129724; TAS; IEA
- IGHV3-64D: located in, NAS PMID:20176268; NAS PMID:22158414; IEA
- SGCE: located in, NAS PMID:19899002; TAS PMID:9475163; TAS; ISS; 1 more
- CSPG5: located in, TAS PMID:9950058; ISS; IEA
- DUOXA1: located in, IDA PMID:19339556; TAS; IEA
- IGKV2-29: located in, NAS PMID:20176268; NAS PMID:22158414; TAS; IEA
- FZD5: is active in, IBA | located in, IDA PMID:15459103; IDA PMID:26908622; TAS; IEA
- SLC16A1: is active in, IBA | located in, IDA; EXP PMID:10921872; EXP PMID:12946269; IDA PMID:15505343; 10 more
- ADGRB2: is active in, IBA | located in, IDA; IDA PMID:28891236; IEA
- CD28: is active in, IDA PMID:35397202 | located in, IDA; IDA PMID:11390434; TAS PMID:9784967; TAS; 1 more
- S1PR4: is active in, IBA | located in, TAS PMID:9790765; TAS; IEA
- JAM3: is active in, IBA | located in, IDA PMID:11590146; EXP PMID:12208882; EXP PMID:15994945; IDA (part of endothelial cell of umbilical vein) PMID:19461049; 4 more
- CYBB: is active in, IBA | located in, IDA PMID:15233623; IDA PMID:15338276; IDA PMID:22808130; NAS PMID:27048830; 2 more
- IGF2R: is active in, IBA | located in, TAS PMID:10799489; TAS
- TRAV35: located in, NAS PMID:20452950; IEA
- PTCHD1 (patched domain containing 1): is active in, IBA | located in, IDA PMID:20844286; EXP PMID:33856728; IEA
- TICAM2: located in, IDA PMID:19412184; EXP PMID:25825441; TAS; IEA
- TRAV8-2: located in, NAS PMID:20452950; IEA
- PDGFRA: is active in, IBA | located in, IDA; IDA PMID:2536956; IDA PMID:2554309; TAS; 1 more
- MLC1: is active in, IBA | located in, IDA PMID:15367490; IDA (part of kidney epithelial cell; part of neuron; part of leukocyte; part of brain white matter; part of neocortex) PMID:15892299; IDA PMID:22328087; IEA | part of, IDA (part of astrocyte) PMID:21419380
- CLDN3: is active in, IBA | located in, EXP PMID:28028216; TAS PMID:9334247; IEA
- HSD17B10: located in, TAS PMID:9338779
- SLC5A11: is active in, IBA | located in, TAS; ISS
- KIRREL3 (kirre like nephrin family adhesion molecule 3): is active in, IBA | located in, EXP PMID:19012874; TAS; IEA
- SLC2A3: is active in, IBA | located in, IDA; IMP PMID:9477959; TAS; ISS (part of hippocampal formation); 1 more
- TYRO3: is active in, IBA | located in, NAS PMID:7511603; TAS; IEA
- TTYH1: is active in, IBA | located in, IDA PMID:34385445; TAS; IEA
- FAS (Fas cell surface death receptor): located in, IDA; EXP PMID:1713127; IMP PMID:21625644; EXP PMID:25301068; 2 more
- CLCA4: is active in, IBA | located in, TAS PMID:10437792; TAS; IEA
- TNFRSF13B: located in, TAS PMID:9311921; TAS; IEA
- SLC2A10: is active in, IDA PMID:11592815 | located in, TAS; RCA PMID:11592815; RCA (part of vascular associated smooth muscle cell) PMID:16550171
- GPBAR1: is active in, IBA | located in, IDA PMID:12419312; IDA PMID:12524422; TAS; IEA
- IGKV1-12: located in, NAS PMID:20176268; NAS PMID:22158414; TAS; IEA
- CSNK1D: located in, IDA; IDA PMID:16027726; IEA
- CD22: located in, TAS (part of mature B cell) PMID:15240561; EXP PMID:20172905; TAS; IEA
- AMER1: is active in, IBA | located in, IDA; IDA PMID:17925383; IDA PMID:21304492; IDA PMID:21498506; 1 more
- TSPAN5: is active in, IBA | located in, IDA PMID:23091066; EXP PMID:26686862; IDA PMID:31792032; TAS; 1 more
- SMURF2: located in, EXP PMID:12717440; IEA
- SLC14A2: is active in, IBA | located in, IDA PMID:17702749; TAS; IEA
- TRAV20: located in, NAS PMID:20452950; IEA
- GPR45: is active in, ISS (part of paraventricular nucleus of hypothalamus) | located in, TAS; IEA
- CD84: located in, IDA; TAS PMID:9310491; TAS; IEA
- CHRNE: is active in, IBA | located in, TAS PMID:8872460; TAS; IEA
- GPRC5C: is active in, IBA | located in, IDA; TAS PMID:10783259; IEA
- IL23R: located in, IPI PMID:11114383; TAS; IEA
- SPTBN1: is active in, IBA | located in, IDA PMID:34211179; IEA
- OPN3: is active in, IBA | located in, IDA; TAS PMID:10234000; IDA PMID:30168605; IDA PMID:31097585; 5 more
- VAMP8: is active in, IBA | located in, IDA (part of mast cell) PMID:18253931; TAS; ISS; IEA
- ATP8A2: is active in, IBA | located in, IDA; IDA PMID:20947505; IDA PMID:26567335; IEA
- GABRB3: is active in, IBA | located in, TAS PMID:1664410; EXP PMID:18281286; EXP PMID:18514161; EXP PMID:22243422; 5 more
- TRAV16: located in, NAS PMID:20452950; IEA
- HLA-C: located in, NAS PMID:1384166; EXP PMID:18420581; EXP PMID:20972337; NAS PMID:2708822; 5 more
- GAB2: located in, IDA; IDA PMID:19172738; IEA
- GPR50: is active in, IBA | located in, IDA; EXP PMID:21858214; TAS PMID:8647286; IEA
- COL13A1: located in, EXP PMID:11013208; TAS PMID:9624150; TAS; IEA
- KCNJ6: is active in, IBA | located in, HDA PMID:16780588; TAS
- ACSL5: located in, IDA PMID:24269233; IEA
- BACE1: is active in, IBA | located in, IDA; TAS PMID:10887202; EXP PMID:11466313; IDA PMID:12586838; 3 more
- TRBD1: located in, NAS PMID:20452950; IEA
- RTN4RL2: is active in, IBA | located in, IDA PMID:12694398; EXP PMID:12839991; TAS; IEA
- PLPP2: is active in, IBA | located in, IDA; IDA PMID:16467304; EXP PMID:9705349; TAS; 1 more
- CKB (creatine kinase B): located in, EXP PMID:18566107; IEA
- XKR9: is active in, ISS | located in, ISS; IEA
- CNTFR: is active in, IC PMID:19386761 | located in, TAS; IEA
- SNCA: located in, IDA PMID:12958153; IDA PMID:15641770; IDA PMID:17222866
- SECTM1: is active in, IDA PMID:10652336; IBA | located in, IEA
- TRAV3: located in, NAS PMID:20452950; IEA
- ADIPOR2: is active in, IBA | located in, IDA PMID:12802337; EXP PMID:25855295; TAS; IEA
- IGLV3-12: located in, NAS PMID:20176268; NAS PMID:22158414; IEA
- GPR52: is active in, IBA | located in, TAS PMID:9931487; IEA
- PRKCE: located in, IDA; IDA PMID:15632189; IDA PMID:17603037; TAS; 1 more
- CACNG4: located in, TAS PMID:10613843; TAS; IEA
- IL33R (interleukin 33 receptor): is active in, IC PMID:16286016; IBA | located in, IDA; TAS; IEA
- CD1E: located in, NAS PMID:2467814
- SLC26A4: is active in, IBA | located in, IMP PMID:11932316; IMP PMID:24051746; TAS; IEA
- RNF5: located in, EXP PMID:9533025; IEA
- SLC12A7: located in, EXP PMID:10913127; TAS; IEA
- SMAD7: is active in, IDA PMID:12151385
- KCNIP1 (potassium voltage-gated channel interacting protein 1): located in, EXP PMID:10676964; TAS; IEA
- DDR2: is active in, IBA | located in, IDA; TAS PMID:9659899; TAS; IEA
- ECSCR (endothelial cell surface expressed chemotaxis and apoptosis regulator): is active in, IBA | located in, IDA; IDA PMID:19416853; IEA
- C3AR1: is active in, IDA PMID:11564766; IBA | located in, TAS PMID:8702752; TAS; IEA
- IGHV4-39: located in, NAS PMID:20176268; NAS PMID:22158414; TAS; IEA
- SLC1A3: is active in, IBA | located in, EXP PMID:20477940; IMP PMID:26690923; IMP PMID:28032905; EXP PMID:7521911; 4 more
- ATP6V1H: located in, NAS PMID:32001091; TAS
- TRBJ1-4: located in, NAS PMID:20452950; IEA
- SORL1: is active in, IDA PMID:26858303 | located in, EXP PMID:11294867; EXP PMID:14764453; EXP PMID:15053742; EXP PMID:17855360; 5 more
- CST3: located in, IDA (part of monocyte-derived dendritic cell) PMID:22365146
- GUCY2D: is active in, IBA | located in, TAS PMID:1356371; ISS
- SLC44A1: is active in, IBA | located in, IDA (part of monocyte) PMID:16319125; IDA PMID:19357133; IDA (part of bone marrow cell; part of nerve) PMID:21185344; IDA (part of brain microvascular endothelial cell) PMID:26746385; 3 more
- STK10: located in, IDA; IDA PMID:19255442; TAS; IEA
- CNTN4: is active in, IBA | located in, NAS PMID:15106122; TAS; IEA
- CARMIL1: is active in, IBA | located in, IDA; IDA PMID:26578515; IEA
- SLC30A2: is active in, IBA | located in, EXP PMID:19496757; IDA PMID:19496757; IDA PMID:31471319; IEA
- ULBP3: located in, IDA PMID:11239445; TAS; ISS; IEA
- GDPD4: is active in, IDA PMID:35182431 | located in, IEA
- GPA33: is active in, IBA | located in, TAS PMID:9012807; IEA
- RACK1: located in, EXP PMID:11312657; EXP PMID:17956333; IEA
- SLC3A1 (solute carrier family 3 member 1): located in, EXP PMID:12167606; EXP PMID:32817565; TAS PMID:8054986; TAS; 1 more
- IGKV3D-15: located in, NAS PMID:20176268; NAS PMID:22158414; IEA
- CD38: is active in, IBA | located in, IDA; EXP PMID:16293598; TAS PMID:8253715; TAS; 1 more
- ADGRB1: is active in, IBA | located in, TAS PMID:10343108; IDA PMID:26838550; TAS PMID:9647739; IEA; 1 more
- APLNR: is active in, IBA | located in, IDA PMID:25639753; IDA PMID:35817871; IDA PMID:38428423; TAS PMID:8294032; 3 more
- NRP1: is active in, IBA | located in, IDA PMID:21245381; EXP PMID:30623799; TAS; IEA
- RICTOR: is active in, IDA PMID:21867682 | located in, IEA
- CCKBR: is active in, IDA PMID:10741470; IBA | located in, IDA; TAS; IEA
- GOPC: located in, NAS PMID:11707463; TAS; IEA
- IGKV3-7: located in, NAS PMID:20176268; NAS PMID:22158414; IEA
- TSPAN7 (tetraspanin 7): is active in, IBA | located in, TAS PMID:8420826
- LIN7C: is active in, IBA | located in, IDA PMID:21849460; IDA (part of bladder urothelial cell; existence overlaps cell differentiation; existence overlaps bicellular tight junction assembly) PMID:23201090; TAS; IEA
- CNST: is active in, IBA | located in, IDA PMID:19864490; IEA
- PCDHA5: is active in, IBA | located in, TAS PMID:10380929; IEA
- PI4KA: is active in, IDA PMID:23229899; IBA | located in, IDA PMID:23229899; EXP PMID:24417819; IEA
- SLC22A1: is active in, IBA | located in, EXP PMID:35469921; TAS PMID:9187257; TAS; IEA
- IGHM: located in, NAS PMID:20176268; TAS; IEA
- PPP1R9B: located in, IDA PMID:19151759; IEA
- CCR9 (C-C motif chemokine receptor 9): located in, TAS PMID:10229797; TAS; IEA
- LMAN2: located in, IDA (part of macrophage) PMID:22016386
- OR1A2: is active in, IDA PMID:27642093; IBA | located in, IEA
- USP14: located in, IDA; EXP PMID:19106094; IEA
- CLCNKA: is active in, IBA | located in, TAS PMID:8041726; TAS
- CD68: is active in, IBA | located in, IDA (part of microglial cell; part of white matter; part of microglial cell; part of gray matter) PMID:28601280; TAS; ISS (part of alveolar macrophage; part of splenic macrophage; part of bone marrow macrophage; part of dendritic cell); IEA
- LRIG1: is active in, IBA | located in, EXP PMID:15282549; TAS; IEA
- SLC35A1: located in, TAS PMID:9644260
- CEACAM1: is active in, IBA | located in, EXP PMID:14522961; NAS PMID:15687237; IDA PMID:17192268; TAS; 1 more
- FFAR3 (free fatty acid receptor 3): is active in, IBA | located in, IDA PMID:18801738; TAS PMID:9344866; TAS; IEA
- JOSD1: is active in, IEA | located in, IEA
- DCST1: located in, IDA PMID:27782195; IEA
- LILRB3: is active in, IBA | located in, TAS PMID:9278324; TAS; IEA
- FCGR1A: located in, IDA; IDA PMID:18322202; TAS; IEA
- FZD2: is active in, IBA | located in, IDA PMID:18929644; TAS; IEA
- IQGAP1: located in, IDA; IDA PMID:29033352; TAS; IEA
- FCGR1BP: located in, NAS PMID:1430234; TAS; IEA
- NALCN: is active in, IBA | located in, IDA; IDA PMID:31409833; EXP PMID:32494638; IDA PMID:32698188; 3 more
- ENG (endoglin): located in, IDA; EXP PMID:10545596; EXP PMID:1326540; EXP PMID:1692830; 3 more
- SLC7A2: is active in, IBA | located in, IDA; IDA PMID:37198486; TAS PMID:8954799; EXP PMID:9174363; 2 more
- SDR16C5: colocalizes with, IDA PMID:16691198
- STXBP1: colocalizes with, ISS; IEA | is active in, IBA | located in, IDA PMID:12773094
- PIP4K2B: is active in, IBA | located in, IDA PMID:30718367; IEA
- PNN: located in, TAS PMID:8922384
- HVCN1: is active in, IBA | located in, IDA PMID:20144758; IDA PMID:22020278; TAS; IEA
- GJA1: located in, IDA (part of astrocyte) PMID:11090614; TAS PMID:15709751; EXP PMID:25398053; IDA (part of embryonic stem cell) PMID:30599359; 3 more
- SLC25A4: located in, TAS PMID:2823266
- RAB11A: located in, EXP PMID:15304524; IEA
- AKT1: is active in, IDA PMID:40285646 | located in, IDA PMID:14749367; IDA PMID:19203586; IDA PMID:20333297; TAS PMID:21432781; 2 more
- HAVCR2: is active in, IDA PMID:30374066; IBA | located in, EXP PMID:39546589; IEA
- SLC22A3: is active in, IBA | located in, EXP PMID:15817714; IDA PMID:20858707; IDA (part of endothelial cell of umbilical vein) PMID:23137377; TAS PMID:9933568; 2 more
- LDLRAD3 (low density lipoprotein receptor class A domain containing 3): is active in, IBA | located in, EXP PMID:33208938; EXP PMID:34646020; EXP PMID:34646021; IEA
- CLEC4E: is active in, ISS; IEA | located in, EXP PMID:18490740; TAS; IEA
- GJD3: located in, TAS PMID:12154091; IEA
- PCDHA2: is active in, IBA | located in, TAS PMID:10380929; IEA
- ANXA4 (annexin A4): is active in, IBA | located in, IDA PMID:16687573
- AIG1: located in, EXP PMID:27018888; IEA
- ATP2B4: is active in, IBA | located in, IDA; NAS PMID:15955804; TAS PMID:2137451; TAS; 1 more
- CTNNB1: located in, IDA; IDA PMID:11790773; IDA PMID:12138115; IDA PMID:12970740; 2 more
- ATP5F1B: located in, IDA PMID:10077593
- SLC2A14: is active in, IBA | located in, IDA; IDA PMID:27460888; TAS; IEA
- FZD9: located in, IDA PMID:19038973; TAS PMID:9147651; ISS; IEA
- NPR3: located in, IC PMID:1660465; EXP PMID:30032985; IEA
- ATP7B: is active in, IBA | located in, TAS PMID:8298641
- CD53: is active in, IDA PMID:28487417; IBA | located in, TAS PMID:8436422; TAS PMID:8452817; TAS; ISS; 1 more
- PTPRO: is active in, IBA | located in, NAS PMID:7665166; ISS; IEA
- ZDHHC2 (zDHHC palmitoyltransferase 2): located in, IDA; EXP PMID:21471008; TAS; ISS; 1 more
- KCNV1: located in, IDA; TAS PMID:8670833; TAS; IEA
- NEU3: located in, EXP PMID:10861246; IDA PMID:12730204; EXP PMID:17708748; IDA PMID:26251452; 3 more
- RHCG: is active in, IBA | located in, IDA PMID:10852913; IDA PMID:12204676; IDA PMID:15929723; TAS; 1 more
- SLC1A1: is active in, IDA PMID:7914198; IBA | located in, IDA PMID:21123949; IMP PMID:26690923; TAS PMID:7521911; IMP PMID:8857541; 2 more
- PIK3CG: is active in, IBA | located in, IDA; EXP PMID:12163475; IEA
- PRNP (prion protein (Kanno blood group)): is active in, IBA | located in, IDA PMID:16254249; IDA PMID:18419754; ISS; IEA
- TMEM119 (transmembrane protein 119): is active in, IBA | located in, IDA PMID:20025746; EXP PMID:26250788; IEA
- SLCO5A1: located in, IDA; IDA (part of myoepithelial cell of lactiferous duct) PMID:21278488; IDA PMID:42231149; IEA
- BSG: is active in, IBA | located in, EXP PMID:11992541; IDA PMID:11992541; EXP PMID:15688292; IDA PMID:15688292; 14 more
- USP12: located in, IDA PMID:30466959; NAS PMID:30466959; IEA
- MR1: located in, IDA; EXP PMID:12794138; EXP PMID:18068122; EXP PMID:23457030; 3 more
- AQP7: is active in, IBA | located in, IDA PMID:11952783; IDA PMID:18718702; EXP PMID:28042826; EXP PMID:30423801; 3 more
- ITGAD: is active in, IDA PMID:25415295 | located in, TAS; IEA
- CLEC10A: located in, EXP PMID:16998493; EXP PMID:17616966; EXP PMID:17804752; TAS PMID:8598452; 2 more
